Organism: Homo sapiens
Source: Orphanet rare diseases and associated genes

Associated genes (1):
- PNPLA6 (patatin like domain 6, lysophospholipase): disease-causing germline mutation(s) (loss of function), PMID:25480986

Disease: Laurence-Moon syndrome
A very rare genetic multisystemic disorder characterized by progressive neurological, ophthalmologic and endocrine manifestations leading to severe handicap.
Identifier: ORPHA:2377
Parent terms: is a Multiple congenital anomalies/dysmorphic syndrome-intellectual disability; is a Genetic multiple congenital anomalies/dysmorphic syndrome-intellectual disability; is a Rare disorder with progressive predominantly chorioretinal disorder as a major feature; is a Rare disorder with multisystemic involvement and congenital hypogonadotropic hypogonadism; is a Retinal ciliopathy due to mutation in Bardet-Biedl gene
